Curated Gene Ontology annotations of one organism
Evidence codes: ISS sequence or structural similarity

host cell cytoplasm (cellular component, GO:0030430)
- Q01901 (Genome polyprotein): located in, ISS

host cell cytoplasmic vesicle (cellular component, GO:0044161)
- Q01901: located in, ISS

host cell nucleus (cellular component, GO:0042025)
- Q01901: located in, ISS

Organism: Papaya ringspot virus (strain P / mutant HA)
